# PMC2738133__F3

Organism: Homo sapiens
Source: Harmonizome dataset PFOCR Pathway Figure Associations 2023
Set type: pathway

Molecular Aspects of Moraxella catarrhalis Pathogenesis (Pathway Figure Optical Character Recognition, )

Genes (7):
C3, C4B, C5, CEACAM1, RAC1, TLR2, VTN

Study: PMC2738133
Link: https://pfocr.wikipathways.org/figures/PMC2738133__F3.html
